regulation of receptor internalization
Rattus norvegicus, Gene Ontology annotations

Any process that modulates the frequency, rate or extent of receptor internalization.

Identifier: GO:0002090
Parent terms: is a regulation of receptor-mediated endocytosis
Regulates: regulates receptor internalization
Child terms with annotated genes: negative regulation of receptor internalization (18); positive regulation of receptor internalization (34); regulation of postsynaptic neurotransmitter receptor internalization (43); regulation of G protein-coupled receptor internalization (5)
Aspect: biological process
Evidence codes: IBA biological aspect of ancestor; IDA direct assay; IEA electronic annotation; IMP mutant phenotype; ISO sequence orthology

Genes annotated directly (9):
- Dkk1 (dickkopf WNT signaling pathway inhibitor 1): involved in, ISO
- Rspo1 (R-spondin 1): involved in, ISO
- Arf1 (ARF GTPase 1): involved in, IDA PMID:23889934
- Napb (NSF attachment protein beta): involved in, IDA (occurs in hippocampal neuron) PMID:11931741
- Flot1 (flotillin 1): involved in, IBA; IEA; ISO
- Mkln1 (muskelin 1): involved in, IMP PMID:25579817
- Sh3gl2 (SH3 domain containing GRB2 like 2, endophilin A1): acts upstream of or within, ISO
- Arap1 (ArfGAP with RhoGAP domain, ankyrin repeat and PH domain 1): involved in, IEA; ISO
- Nsf (N-ethylmaleimide sensitive factor, vesicle fusing ATPase): involved in, IDA (occurs in hippocampal neuron) PMID:11931741

Shown not to apply (1):
Synj2bp

Further genes annotated to more specific terms (90):
Ahi1, Akap5, Angpt1, Ankrd13a, Ankrd13b, Ankrd13d, Anxa2, Ap2m1, Apln, Aplnr, App, Arc, Arrb1, Arrb2, Atad1, Atxn2, Cblb, Cd63, Dab2, Dlg4, Drd2, Drd3, Drd4, Dtnbp1, Efnb2,
Egf, Fmr1, Grem1, Gsg1l, Hamp, Hap1, Hip1, Hpca, Insr, Iqsec1, Iqsec2, Iqsec3, Itgb3, Lpar1, Lrp1, Lrpap1, Lrrtm1, Lrrtm2, Magi2, Mdm2, Mib2, Mir199a2, Mtmr2, Ncdn, Necab2,
Nedd4, Nedd4l, Nrg1, Ntf3, Numb, Ophn1, Pacsin1, Pard3, Pcsk9, Pick1, Pip5k1c, Plcg2, Plk2, Ptpn5, Rabep1, Rala, Rin3, Rnf216, Rnf220, Rnf34, Scrib, Sdcbp, Sele, Sfrp4, Sirt2,
Susd4, Syk, Syne1, Synj1, Synj2bp, Syt17, Tamalin, Tbc1d5, Tspan7, Ubqln2, Usp46, Vac14, Vegfa, Wdr54, Wnt3a
